Pathway: Methapyrilene H1-Antihistamine Action
Species: Rattus norvegicus
Database: SMPDB, Enrichment Map gene sets
Identifier: SMP0058741
Note: members projected from human orthologs

Genes (7):
Gnaq, Gnb1, Hrh1, Itpr1, Nfkb1, Plcb1, Prkcb
